Organism: Rattus norvegicus
Source: Gene Ontology annotations
Aspect: biological process
Evidence codes: ISO sequence orthology

Genes annotated directly (1):
- Atp2a2 (ATPase sarcoplasmic/endoplasmic reticulum Ca2+ transporting 2): acts upstream of or within, ISO

Further genes annotated to more specific terms (31):
Arhgef10l, Armc5, Atf4, Atg10, Bcl2l11, Bid, Ccdc47, Ddit3, Eif2a, Eif2ak3, Eif2s1, Erlin1, Erlin2, Gsk3b, Hspa5, Ins2, Insig1, Insig2, LOC120102490, Nfe2l2, Ppp1r15b, Qrich1, Rpap2, Scap, Selenos,
Srebf1, Srebf2, Tmco1, Tmed2, Tp53, Wfs1

GO term: ER-nucleus signaling pathway
The series of molecular signals that conveys information from the endoplasmic reticulum to the nucleus, usually resulting in a change in transcriptional regulation.
Identifier: GO:0006984
Synonyms: endoplasmic reticulum to nucleus signaling pathway; endoplasmic reticulum-nuclear signaling pathway; ER to nucleus signaling pathway; ER to nucleus signalling pathway; ER-nuclear signaling pathway; ER-nuclear signalling pathway
Parent terms: is a intracellular signal transduction
Child terms with annotated genes: ER overload response (14); SREBP signaling pathway (12); PERK-mediated unfolded protein response (7)
